Organism: Mus musculus
Source: MSigDB 2026.2.Mm, Mammalian Phenotype Ontology

Members (6):
Acvrl1, Cxcl12, Cxcr4, Mib1, Notch3, Tmem100

Gene set: MP_POOR_ARTERIAL_DIFFERENTIATION
failure of or inadequate acquisition of the characteristics and/or functions of the arteries
Exact source: MP:0000262
